Organism: Danio rerio
Source: Alliance of Genome Resources disease annotations
Evidence codes: IEA electronic annotation

Associated genes (2):
- flnba (filamin B a): implicated via orthology, IEA based on FLNB (Hsa)
- flnbb (filamin B b): implicated via orthology, IEA based on FLNB (Hsa)

Disease: Larsen syndrome
A syndrome that is characterized by autosomal dominant inheritance of large-joint dislocations and characteristic craniofacial abnormalities.
Identifier: DOID:14764
Synonyms: dominant Larsen syndrome; Larsen syndrome, autosomal dominant; Larsen syndrome, dominant type; LRS
Parent terms: is a autosomal dominant disease; is a cleft palate; is a Joint Dislocations; is a Larsen Syndromes; is a Tooth Abnormalities; is a cleft lip
